leukemia, myeloid, acute; myelodysplastic syndromes; preleukemia
Homo sapiens, Harmonizome dataset GAD Gene-Disease Associations

disease cluster belonging to disease group cancer (Genetic Association Database)

Set type: disease
Association: gene-disease associations curated from genetic association studies
Measurement: genetic association by data aggregation from genome-wide association and other genetic association studies

Genes (13):
- CBL (Cbl proto-oncogene)
- IDH1 (isocitrate dehydrogenase (NADP(+)) 1)
- NPM1 (nucleophosmin 1)
- JAK2 (Janus kinase 2)
- IDH2 (isocitrate dehydrogenase (NADP(+)) 2)
- NRAS (NRAS proto-oncogene, GTPase)
- TET2 (tet methylcytosine dioxygenase 2)
- RUNX1 (RUNX family transcription factor 1)
- WT1 (WT1 transcription factor)
- KMT2A (lysine methyltransferase 2A)
- FLT3 (fms related receptor tyrosine kinase 3)
- ASXL1 (ASXL transcriptional regulator 1)
- KRAS (KRas proto-oncogene, GTPase)
